Meckel syndrome 12
Danio rerio, Alliance of Genome Resources disease annotations

A Meckel syndrome that has material basis in a compound heterozygous mutation in the KIF14 gene on chromosome 1q31.

Identifier: DOID:0061297
Synonyms: LETHAL FETAL CEREBRORENOGENITOURINARY AGENESIS/HYPOPLASIA SYNDROME; Meckel syndrome, type 12; MKS12
Parent terms: is a autosomal recessive disease; is a Meckel syndrome; is a cystic kidney disease; is a Encephalocele
Evidence codes: IEA electronic annotation

Associated genes (1):
- kif14 (kinesin family member 14): implicated via orthology, IEA based on KIF14 (Hsa)
